Relations of Homo sapiens TXNL4A in curated interaction databases, through Pathway Commons

TXNL4A interacts with ALG13 (BioGRID) [PMID 34133714]; ANKHD1 (BioGRID) [PMID 34133714]; ATG16L1 (BioGRID) [PMID 30196744]; CBR1 (IntAct/BioGRID) [PMID 26496610]; CCDC6 (BioGRID) [PMID 26496610]; CD2BP2 (BIND/IntAct/BioGRID/HPRD) [PMID 15840814, 28514442, 33961781, 34133714, 35271311]; CDK16 (BIND); CHMP2A (BioGRID) [PMID 35271311]; CPSF6 (BioGRID) [PMID 35271311]; CPSF7 (BioGRID) [PMID 34133714]; DDIT4L (IntAct/BioGRID) [PMID 32296183]; DDX23 (IntAct/BioGRID) [PMID 26186194, 28514442, 33961781]; DDX6 (BIND); DMRTB1 (BioGRID) [PMID 34133714]; EFTUD2 (BioGRID) [PMID 33961781, 35271311]; EP300 (BioGRID) [PMID 33742100]; ERBB3 (IntAct/BioGRID) [PMID 31980649]; ESR2 (BioGRID) [PMID 29509190]; EXOC5 (IntAct/BioGRID) [PMID 25416956]; GRIA2 (IntAct/BioGRID) [PMID 26496610]; GSTP1 (IntAct/BioGRID) [PMID 26496610]; H2AC4 (BioGRID) [PMID 27248496]; H2AC8 (BioGRID) [PMID 27248496]; HNRNPF (BioGRID/HPRD) [PMID 11054566]; ID1 (IntAct/BioGRID) [PMID 26496610].
TXNL4A interacts with IL31RA (IntAct) [PMID 25416956]; KIF14 (BioGRID) [PMID 31586073]; KIFC3 (IntAct/BioGRID) [PMID 26496610]; KRAS (IntAct/BioGRID) [PMID 26496610]; KRT31 (BioGRID) [PMID 34133714]; LARP4 (BioGRID) [PMID 34133714]; LZTS2 (IntAct/BioGRID) [PMID 25416956]; NANOG (BioGRID) [PMID 26687479]; PCM1 (BioGRID) [PMID 26496610]; PDE6D (BioGRID) [PMID 33961781]; PQBP1 (BioGRID/HPRD) [PMID 10873650, 11054566, 34133714]; PRC1 (BioGRID) [PMID 31586073]; PRP4K (BioGRID) [PMID 35271311]; PRPF3 (IntAct/BioGRID) [PMID 28514442]; PRPF4 (IntAct/BioGRID) [PMID 19615732]; PRPF6 (IntAct/BioGRID) [PMID 16723661, 28514442, 33961781]; PRPF8 (BioGRID) [PMID 28515276, 33961781, 35271311]; PRRC2B (BioGRID) [PMID 34133714]; QKI (BioGRID) [PMID 34133714]; RBM22 (BioGRID) [PMID 34133714]; RBM39 (BioGRID) [PMID 35271311]; RBM42 (BioGRID) [PMID 35271311]; RBPMS (BioGRID) [PMID 34133714]; RET (IntAct/BioGRID) [PMID 26496610]; RHEBL1 (IntAct/BioGRID/HPRD) [PMID 16189514, 20368287].
TXNL4A interacts with SF3A1 (BioGRID) [PMID 35271311]; SF3B1 (BioGRID) [PMID 35271311]; SNRNP200 (BioGRID) [PMID 33961781]; SNRNP40 (IntAct/BioGRID) [PMID 26186194, 28514442, 33961781, 35271311]; SNRNP70 (BioGRID) [PMID 29802200]; SNRPA (BioGRID) [PMID 35271311]; SNRPB (BioGRID) [PMID 33961781, 35271311]; SNRPC (BioGRID) [PMID 35271311]; SNRPD2 (BioGRID) [PMID 35271311]; SNRPD3 (BioGRID) [PMID 33961781]; SNRPE (BioGRID) [PMID 33961781]; SNRPF (IntAct/BioGRID) [PMID 28514442, 33961781, 35271311]; SNRPG (BioGRID) [PMID 28514442, 33961781]; SNRPGP15 (IntAct) [PMID 28514442]; SNRPN (IntAct/BioGRID) [PMID 28514442, 33961781]; SNW1 (BioGRID) [PMID 34133714]; SSRP1 (BioGRID) [PMID 35271311]; SYNCRIP (IntAct/BioGRID) [PMID 26496610]; TNRC6A (BioGRID) [PMID 34133714]; TOP1 (BioGRID) [PMID 35271311]; TPD52L1 (BioGRID) [PMID 33961781]; TSNAX (IntAct/BioGRID) [PMID 26496610]; TSSC4 (IntAct/BioGRID) [PMID 26186194, 28514442, 33961781]; UBQLN2 (BioGRID) [PMID 33277362]; UNK (BioGRID) [PMID 25737280].
TXNL4A interacts with USP39 (IntAct/BioGRID) [PMID 19615732]; USP43 (IntAct/BioGRID) [PMID 26496610]; WDFY1 (BioGRID) [PMID 22939629]; ZC3H18 (BioGRID) [PMID 29298432]; ZGPAT (BioGRID) [PMID 28878014].
TXNL4A is in a complex with ACIN1 (CORUM) [PMID 12226669]; ALYREF (CORUM) [PMID 12226669]; AQR (CORUM) [PMID 12226669]; BCAS2 (CORUM) [PMID 12226669]; BUD13 (CORUM) [PMID 12226669]; BUD31 (CORUM) [PMID 12226669]; CACTIN (CORUM) [PMID 12226669]; CD2BP2 (CORUM) [PMID 12226669]; CDC40 (CORUM) [PMID 12226669]; CDC5L (CORUM) [PMID 12226669]; CDK12 (CORUM) [PMID 12226669]; CFAP20 (CORUM) [PMID 12226669]; CIRBP (CORUM) [PMID 12226669]; CPSF6 (CORUM) [PMID 12226669]; CRNKL1 (CORUM) [PMID 12226669]; CTNNBL1 (CORUM) [PMID 12226669]; CWC15 (CORUM) [PMID 12226669]; CWC22 (CORUM) [PMID 12226669]; DDX17 (CORUM) [PMID 12226669]; DDX23 (IntAct/CORUM) [PMID 12226669, 14681455, 26912367, 30765414, 30975767]; DDX39B (CORUM) [PMID 12226669]; DDX3X (CORUM) [PMID 12226669]; DDX41 (CORUM) [PMID 12226669]; DDX46 (CORUM) [PMID 12226669]; DDX5 (CORUM) [PMID 12226669].
TXNL4A is in a complex with DHX15 (CORUM) [PMID 12226669]; DHX16 (CORUM) [PMID 12226669]; DHX38 (CORUM) [PMID 12226669]; DHX8 (CORUM) [PMID 12226669]; DHX9 (CORUM) [PMID 12226669]; DNAJC8 (CORUM) [PMID 12226669]; EFTUD2 (IntAct/CORUM) [PMID 12226669, 14681455, 26912367, 30765414, 30975767]; EIF4A3 (CORUM) [PMID 12226669]; ESS2 (CORUM) [PMID 12226669]; HTATSF1 (CORUM) [PMID 12226669]; IGF2BP3 (CORUM) [PMID 12226669]; IK (CORUM) [PMID 12226669]; ISY1 (CORUM) [PMID 12226669]; LSM2 (IntAct/CORUM) [PMID 12226669, 14681455, 26912367, 30765414, 30975767]; LSM3 (IntAct/CORUM) [PMID 12226669, 14681455, 26912367, 30765414, 30975767]; LSM4 (IntAct/CORUM) [PMID 12226669, 14681455, 26912367, 30765414, 30975767]; LSM5 (IntAct) [PMID 14681455, 26912367, 30765414, 30975767]; LSM6 (IntAct/CORUM) [PMID 12226669, 14681455, 26912367, 30765414, 30975767]; LSM7 (IntAct/CORUM) [PMID 12226669, 14681455, 26912367, 30765414, 30975767]; LSM8 (IntAct) [PMID 14681455, 26912367, 30765414, 30975767]; LUC7L3 (CORUM) [PMID 12226669]; MAGOH (CORUM) [PMID 12226669]; MFAP1 (CORUM) [PMID 12226669]; MOV10 (CORUM) [PMID 12226669]; MTREX (CORUM) [PMID 12226669].
TXNL4A is in a complex with NCBP1 (CORUM) [PMID 12226669]; NCBP2 (CORUM) [PMID 12226669]; NUDT21 (CORUM) [PMID 12226669]; PABPC1 (CORUM) [PMID 12226669]; PAXBP1 (CORUM) [PMID 12226669]; PLRG1 (CORUM) [PMID 12226669]; PPIE (CORUM) [PMID 12226669]; PPIH (CORUM) [PMID 12226669]; PPIL1 (CORUM) [PMID 12226669]; PPIL2 (CORUM) [PMID 12226669]; PPIL3 (CORUM) [PMID 12226669]; PPM1G (CORUM) [PMID 12226669]; PPWD1 (CORUM) [PMID 12226669]; PRP4K (CORUM) [PMID 12226669]; PRPF18 (CORUM) [PMID 12226669]; PRPF19 (CORUM) [PMID 12226669]; PRPF3 (CORUM) [PMID 12226669]; PRPF31 (IntAct/CORUM) [PMID 12226669, 14681455, 26912367, 30765414, 30975767]; PRPF4 (IntAct/CORUM) [PMID 12226669, 14681455, 26912367, 30765414, 30975767]; PRPF40A (CORUM) [PMID 12226669]; PRPF6 (IntAct/CORUM) [PMID 12226669, 14681455, 26912367, 30765414, 30975767]; PRPF8 (IntAct/CORUM) [PMID 12226669, 14681455, 26912367, 30765414, 30975767]; PUF60 (CORUM) [PMID 12226669]; RBM15 (CORUM) [PMID 12226669]; RBM17 (CORUM) [PMID 12226669].
TXNL4A is in a complex with RBM22 (CORUM) [PMID 12226669]; RBM25 (CORUM) [PMID 12226669]; RBM39 (CORUM) [PMID 12226669]; RBM42 (IntAct) [PMID 14681455, 26912367, 30765414, 30975767]; RBM8A (CORUM) [PMID 12226669]; RNPS1 (CORUM) [PMID 12226669]; SART1 (IntAct/CORUM) [PMID 12226669, 14681455, 26912367, 30765414, 30975767]; SF1 (CORUM) [PMID 12226669]; SF3A1 (CORUM) [PMID 12226669]; SF3A2 (CORUM) [PMID 12226669]; SF3A3 (CORUM) [PMID 12226669]; SF3B1 (CORUM) [PMID 12226669]; SF3B2 (CORUM) [PMID 12226669]; SF3B3 (CORUM) [PMID 12226669]; SF3B4 (CORUM) [PMID 12226669]; SF3B6 (CORUM) [PMID 12226669]; SLU7 (CORUM) [PMID 12226669]; SMNDC1 (CORUM) [PMID 12226669]; SMU1 (CORUM) [PMID 12226669]; SNRNP200 (IntAct/CORUM) [PMID 12226669, 14681455, 26912367, 30765414, 30975767]; SNRNP27 (IntAct/CORUM) [PMID 12226669, 14681455, 26912367, 30765414, 30975767]; SNRNP40 (IntAct/CORUM) [PMID 12226669, 14681455, 26912367, 30765414, 30975767]; SNRNP70 (CORUM) [PMID 12226669]; SNRPA (IntAct/CORUM) [PMID 12226669, 14681455, 26912367, 30765414, 30975767]; SNRPA1 (CORUM) [PMID 12226669].
TXNL4A is in a complex with SNRPB (IntAct/CORUM) [PMID 12226669, 14681455, 26912367, 30765414, 30975767]; SNRPB2 (CORUM) [PMID 12226669]; SNRPC (CORUM) [PMID 12226669]; SNRPD1 (IntAct/CORUM) [PMID 12226669, 14681455, 26912367, 30765414, 30975767]; SNRPD2 (IntAct/CORUM) [PMID 12226669, 14681455, 26912367, 30765414, 30975767]; SNRPD3 (IntAct/CORUM) [PMID 12226669, 14681455, 26912367, 30765414, 30975767]; SNRPE (IntAct/CORUM) [PMID 12226669, 14681455, 26912367, 30765414, 30975767]; SNRPF (IntAct/CORUM) [PMID 12226669, 14681455, 26912367, 30765414, 30975767]; SNRPG (IntAct/CORUM) [PMID 12226669, 14681455, 26912367, 30765414, 30975767]; SNU13 (IntAct/CORUM) [PMID 12226669, 14681455, 26912367, 30765414, 30975767]; SNW1 (CORUM) [PMID 12226669]; SPEN (CORUM) [PMID 12226669]; SRRM1 (CORUM) [PMID 12226669]; SRRM2 (CORUM) [PMID 12226669]; SRRT (CORUM) [PMID 12226669]; SRSF1 (CORUM) [PMID 12226669]; SRSF11 (CORUM) [PMID 12226669]; SRSF2 (CORUM) [PMID 12226669]; SRSF3 (CORUM) [PMID 12226669]; SRSF4 (CORUM) [PMID 12226669]; SRSF5 (CORUM) [PMID 12226669]; SRSF6 (CORUM) [PMID 12226669]; SRSF7 (CORUM) [PMID 12226669]; SRSF9 (CORUM) [PMID 12226669]; SYF2 (CORUM) [PMID 12226669].
TXNL4A is in a complex with TCERG1 (CORUM) [PMID 12226669]; TFIP11 (CORUM) [PMID 12226669]; THOC1 (CORUM) [PMID 12226669]; THOC2 (CORUM) [PMID 12226669]; THOC3 (CORUM) [PMID 12226669]; THOC5 (CORUM) [PMID 12226669]; THOC6 (CORUM) [PMID 12226669]; THOC7 (CORUM) [PMID 12226669]; TRA2B (CORUM) [PMID 12226669]; TRIR (CORUM) [PMID 12226669]; U2AF1 (CORUM) [PMID 12226669]; U2AF2 (CORUM) [PMID 12226669]; U2SURP (CORUM) [PMID 12226669]; USP39 (IntAct/CORUM) [PMID 12226669, 14681455, 26912367, 30765414, 30975767]; VIRMA (CORUM) [PMID 12226669]; WBP11 (CORUM) [PMID 12226669]; WTAP (CORUM) [PMID 12226669]; XAB2 (CORUM) [PMID 12226669]; ZNF207 (CORUM) [PMID 12226669].